Organism: Rattus norvegicus
Source: Gene Ontology annotations
Aspect: biological process
Evidence codes: IBA biological aspect of ancestor; ISO sequence orthology

Genes annotated directly (2):
- Cend1 (cell cycle exit and neuronal differentiation 1): acts upstream of or within, ISO | involved in, IBA
- Ulk1 (unc-51 like autophagy activating kinase 1): acts upstream of or within, ISO

GO term: radial glia guided migration of cerebellar granule cell
The inward migration of postmitotic granule cells along a radial glial cell from the external granule layer to the internal granule cell layer.
Identifier: GO:0021933
Parent terms: is a hindbrain radial glia guided cell migration
